# PCSK9-LDLR complex

Organism: Sus scrofa
Source: Gene Ontology annotations
Aspect: cellular component
Evidence codes: IEA electronic annotation

A protein complex consisting of the serine protease PCSK9 (proprotein convertase subtilisin/kexin-9) and a low-density lipoprotein receptor (LDLR). Interaction typically occurs through the epidermal growth factor-like repeat A (EGF-A) domain of the LDLR, and complex formation promotes degradation of the LDLR through the endosome/lysosome pathway.

Genes annotated directly (1):
- PCSK9 (proprotein convertase subtilisin/kexin type 9): part of, IEA

Identifier: GO:1990666
Synonyms: PCSK9.LDLR complex; PCSK9/LDL-R complex; PCSK9:low-density lipoprotein receptor complex
Parent terms: is a protein-containing complex
